Organism: Homo sapiens
Source: Harmonizome dataset CTD Gene-Chemical Interactions
Set type: chemical
Association: gene-chemical associations by manual literature curation
Measurement: association by literature curation

Genes (10):
CYP1A2, CYP2C19, CYP2C8, CYP2C9, CYP2D6, CYP3A4, CYP3A5, RAF1, RB1, SLC22A2

Gene list: Aconitine
A diterpenoid that is 20-ethyl-3alpha,13,15alpha-trihydroxy-1alpha,6alpha,16beta-trimethoxy-4-(methoxymethyl)aconitane-8,14alpha-diol having acetate and benzoate groups at the 8- and 14-positions respectively. (Chemical Entities of Biological Interest Ontology, CHEBI_2430)
Link: http://ctdbase.org/detail.go?type=chem&acc=D000157
